# DOID:11575

Organism: Homo sapiens
Source: DISEASES (Jensen lab), experiments channel; confidence from 1 to 5

Genes annotated directly: confidence 1, TIGA (4):
LRRC27 JAKMIP3 STK32C DPYSL4

Identifier: DOID:11575
